# Fam160a1

Organism: Mus musculus
Source: miEAA, NPInter mature

microRNAs (8):
mmu-miR-674-3p, mmu-miR-212-3p, mmu-miR-1906, mmu-miR-20a-3p, mmu-miR-30c-2-3p, mmu-miR-744-3p, mmu-miR-19a-3p, mmu-miR-132-3p
